# positive regulation of chromosome organization

Organism: Caenorhabditis elegans
Source: Gene Ontology annotations
Aspect: biological process
Evidence codes: IMP mutant phenotype

Any process that activates or increases the frequency, rate or extent of chromosome organization.

Genes annotated directly (2):
- atz-1 (Protein atz-1): involved in, IMP PMID:28696027
- nmad-1 (DNA N6-methyl adenine demethylase): involved in, IMP PMID:31283754

Further genes annotated to more specific terms (8):
atx-2, F45F2.10, knl-1, knl-3, ndc-80, rod-1, scc-2, spdl-1

Identifier: GO:2001252
Synonyms: positive regulation of chromosome organisation
Parent terms: is a positive regulation of organelle organization; is a regulation of chromosome organization
Regulates: positively regulates chromosome organization
Child terms with annotated genes: positive regulation of telomere maintenance (1); positive regulation of mitotic sister chromatid segregation (2); positive regulation of synaptonemal complex assembly (1); positive regulation of kinetochore assembly (4)
